# Irregular respiration

Organism: Homo sapiens
Source: Human Phenotype Ontology gene annotations

Uneven rhythm of breathing.

Genes with this phenotype in their diseases (1):
- SCO2 (synthesis of cytochrome C oxidase 2): cardioencephalomyopathy, fatal infantile, due to cytochrome c oxidase deficiency 1 (OMIM:604377, 1/3)

Identifier: HP:0012195
Synonyms: Irregular respiratory rhythm
Parent terms: is a Abnormal pattern of respiration
